Set: transcription corepressor activity (GO:0003714)
Species: Caenorhabditis elegans
Database: WormEnrichr library Coexpression Predicted GO Molecular Function 2018
Set type: genes predicted for the term from their co-expression with genes already linked to it

Genes (41):
lex-1, aph-1, cdk-1, sftb-1, plk-1, mes-4, tlk-1, icp-1, ergo-1, pcn-1, ced-9, pig-1, dscc-1, lin-35, eri-1, srgp-1, pri-1, cyk-4, mcm-10, zen-4, lin-53, unc-59, pash-1, scc-1, slx-1,
drsh-1, sin-3, dsh-2, swsn-2.2, tim-1, lin-54, athp-2, npp-10, ani-1, lag-1, let-418, rpa-1, cdl-1, rae-1, him-1, pbrm-1
